Organism: Homo sapiens
Source: Harmonizome dataset GeneRIF Biological Term Annotations
Set type: biological term
Association: gene-biological term associations from literature-supported statements describing functions of genes
Measurement: association by literature curation

Genes (18):
LMNB1, PCGF2, LMNA, LEMD3, SYNE2, GMCL1, SRC, ABL1, BCLAF1, SYNE1, CTNNB1, BANF1, VAPB, TMEM43, EMD, EPB41, LMO7, TMEM201

Gene list: emerin
